Gene set: Early Phase Of HIV Life Cycle R-HSA-162594
Species: Homo sapiens
Database: Enrichr library Reactome 2022
Set type: genes taking part in a curated pathway
Resource: https://reactome.org/download-data

Genes (16):
BANF1, CCR5, CD4, CXCR4, FEN1, HMGA1, KPNA1, LIG4, LOC124904439, LRIG1, PPIA, PSIP1, SGIP1, XRCC4, XRCC5, XRCC6
